Organism: Macaca mulatta
Source: Gene Ontology annotations
Aspect: biological process
Evidence codes: IBA biological aspect of ancestor; IEA electronic annotation

Genes annotated directly (1):
- SCAP (SREBF chaperone): involved in, IBA; IEA

Genes annotated directly: involved in, IEA (9):
- MAPK1 (mitogen-activated protein kinase 1)
- PAQR3 (progestin and adipoQ receptor family member 3)
- FGF1 (fibroblast growth factor 1)
- SREBF1 (sterol regulatory element binding transcription factor 1)
- SREBF2 (sterol regulatory element binding transcription factor 2)
- ABCG1 (ATP binding cassette subfamily G member 1)
- GNAI1 (G protein subunit alpha i1)
- PRKACA (protein kinase cAMP-activated catalytic subunit alpha)
- ABCG4 (ATP binding cassette subfamily G member 4)

GO term: positive regulation of cholesterol biosynthetic process
Any process that activates or increases the frequency, rate or extent of the chemical reactions and pathways resulting in the formation of cholesterol.
Identifier: GO:0045542
Synonyms: positive regulation of cholesterol anabolism; positive regulation of cholesterol biosynthesis; positive regulation of cholesterol formation; positive regulation of cholesterol synthesis; up regulation of cholesterol biosynthetic process; up-regulation of cholesterol biosynthetic process
Parent terms: is a regulation of cholesterol biosynthetic process; is a positive regulation of cholesterol metabolic process; is a positive regulation of sterol biosynthetic process; is a positive regulation of alcohol biosynthetic process
Regulates: positively regulates cholesterol biosynthetic process
